positive regulation of receptor signaling pathway via JAK-STAT
Mus musculus, Gene Ontology annotations

Any process that activates or increases the frequency, rate or extent of the JAK-STAT signaling pathway activity.

Identifier: GO:0046427
Synonyms: up regulation of JAK-STAT cascade; up-regulation of JAK-STAT cascade; upregulation of JAK-STAT cascade
Parent terms: is a regulation of receptor signaling pathway via JAK-STAT; is a positive regulation of receptor signaling pathway via STAT
Regulates: positively regulates cell surface receptor signaling pathway via JAK-STAT
Child terms with annotated genes: activation of Janus kinase activity (8)
Aspect: biological process
Evidence codes: IBA biological aspect of ancestor; IDA direct assay; IEA electronic annotation; IGI genetic interaction; IMP mutant phenotype; ISO sequence orthology; ISS sequence or structural similarity

Genes annotated directly (26):
- Adipor1 (adiponectin receptor 1): involved in, ISO; IEA
- Agap2 (ArfGAP with GTPase domain, ankyrin repeat and PH domain 2): acts upstream of or within, IMP PMID:20075866; IMP (positively regulates cell surface receptor signaling pathway via JAK-STAT) PMID:20075866
- Calm1 (calmodulin 1): acts upstream of or within, ISO | involved in, IEA; ISO
- Calm2 (calmodulin 2): involved in, IEA
- Calm3 (calmodulin 3): involved in, IEA
- Camk2a (calcium/calmodulin-dependent protein kinase II alpha): acts upstream of or within, ISO | involved in, ISS; IEA; ISO
- Cpap (centrosome assembly and centriole elongation protein): acts upstream of or within, ISO
- Crlf3 (cytokine receptor-like factor 3): involved in, ISS; IEA; ISO
- Cyp1b1 (cytochrome P450, family 1, subfamily b, polypeptide 1): involved in, IMP PMID:23568032
- Ep300 (E1A binding protein p300): involved in, IEA; ISO
- Erbb4 (erb-b2 receptor tyrosine kinase 4): involved in, IMP PMID:16837552; IEA; ISO
- F2r (coagulation factor II thrombin receptor): involved in, ISS
- Ghr (growth hormone receptor): involved in, IBA; ISO
- Hes1 (hes family bHLH transcription factor 1): involved in, IDA PMID:15156153
- Hes5 (hes family bHLH transcription factor 5): involved in, IDA PMID:15156153
- Il10 (interleukin 10): involved in, IBA; IEA; ISO
- Il10ra (interleukin 10 receptor, alpha): involved in, IEA; ISO
- Il5 (interleukin 5): involved in, ISO; IEA
- Kit (Kit proto-oncogene receptor tyrosine kinase): involved in, IBA; IEA; ISO
- Lep (leptin): involved in, IDA PMID:16825198; IBA; ISO; IEA
- Notch1 (notch 1): involved in, IDA PMID:15156153
- Prl (prolactin): acts upstream of or within, IGI with Cav1 PMID:12388746 | involved in, IBA; ISO
- Stat1 (signal transducer and activator of transcription 1): acts upstream of or within, ISO
- Stra6 (stimulated by retinoic acid gene 6): acts upstream of or within, IMP PMID:23839944
- Usp1 (ubiquitin specific peptidase 1): involved in, IEA; ISO
- Wdr48 (WD repeat domain 48): acts upstream of or within, ISO | involved in, IEA; ISO

Genes annotated directly: involved in, ISO (13):
- Cntf (ciliary neurotrophic factor)
- Cxcl5 (C-X-C motif chemokine ligand 5)
- Il10rb (interleukin 10 receptor, beta)
- Il12a (interleukin 12a)
- Il12b (interleukin 12b)
- Il12rb1 (interleukin 12 receptor, beta 1)
- Il12rb2 (interleukin 12 receptor, beta 2)
- Il23a (interleukin 23, alpha subunit p19)
- Il23r (interleukin 23 receptor)
- Il6 (interleukin 6)
- Jak2 (Janus kinase 2)
- Tlr2 (toll-like receptor 2)
- Tyk2 (tyrosine kinase 2)

Genes annotated directly: involved in, IBA (23):
Gh Il7r Prl2a1 Prl2b1 Prl2c1 Prl2c2 Prl2c3 Prl2c5 Prl3b1 Prl3c1 Prl3d1 Prl3d2 Prl4a1 Prl5a1 Prl6a1 Prl7a1 Prl7a2 Prl7b1 Prl7c1 Prl7d1 Prl8a6 Prl8a8 Prl8a9

Further genes annotated to more specific terms (5):
Agtr1a, Il3, Pibf1, Prlr, Ptk2b
